# PMC6230982 F2

Organism: Homo sapiens
Source: Enrichr library PFOCR Pathways 2023
Set type: genes read from a pathway figure of a published paper
Resource: https://pfocr.wikipathways.org/

Genes (11):
BRAF FASN GCLC GLS HK2 LDHA LDHB MTOR PDK1 PHGDH SOD2

Study: PMC6230982
